oxytocin receptor activity
Homo sapiens, Gene Ontology annotations

Combining with oxytocin to initiate a change in cell activity.

Identifier: GO:0004990
Parent terms: is a G protein-coupled peptide receptor activity
Aspect: molecular function
Evidence codes: IBA biological aspect of ancestor; IDA direct assay; IEA electronic annotation; TAS traceable author statement

Genes annotated directly (1):
- OXTR (oxytocin receptor): enables, TAS PMID:10858434; IDA (has input GNAQ; part of phospholipase C-activating G protein-coupled receptor signaling pathway) PMID:11923477; IDA (has input GNAQ; part of phospholipase C-activating G protein-coupled receptor signaling pathway; occurs in plasma membrane) PMID:22069312; IDA (has input GNAI1; part of adenylate cyclase-inhibiting G protein-coupled receptor signaling pathway; occurs in plasma membrane) PMID:22069312; 8 more
